# OTP (orthopedia homeobox)

Organism: Homo sapiens
Source: ChEA3 tissue library, brain
Content: genes co-expressed with the factor in samples of this tissue

Co-expressed genes (300):
MYLK2, FAM86LP, AC074121.4, LHX5, LHX1, CTD-2575K13.6, RP11-588L15.1, TUBB2B, RP13-228J13.8, GDAP1L1, SST, SCRT2, CTC-278L1.1, DPYSL3, CTD-2525I3.8, TUBB3, OR4D6, MRPS16P1, NKX1-1, RP11-342M3.2, KIF21B, SBK1, DPYSL5, PLPPR3, CDKN1C,
INA, GPC2, EEF2, GRIN2D, RBMS2P1, ROBO3, FOXD3, CELF3, CYTH2, AC087163.2, MAGED4B, CCDC71, C14orf180, MAGED4, RP11-702C7.2, C1QL4, SMPD3, EFNA2, MMP15, CRMP1, RP11-286B5.1, MVB12B, MTND4P6, AC004159.1, CTC-479C5.11,
RP11-282M16.1, ARHGAP33, AC006499.4, IGLON5, NOVA2, GOLGA2P7, TLCD3B, RAI1, ADAM5, GPR45, TRIM67, CACNG4, ZBED10P, VAT1L, AC079987.2, CRHBP, TUBB7P, GNAS, RP11-811J10.1, UBA1, PODXL2, RHBDL3, SPATA46, APC2, EIF4G2,
RPL41P1, CACNA1H, B4GALNT4, NSG1, TTYH3, COX5BP3, RGMB, PLXNA1, CELSR3, RPL23AP83, VAT1, GPSM1, RP11-279E1.1, AC005779.2, RP11-102D18.1, UQCRHP3, GNG2, MAP6, MARCKSL1, DBN1, EBF3, DCHS1, STRN4, NNAT, KDM6B,
TMEM35A, DPYSL4, L1CAM, PTPRS, HSPE1P12, RPL5P31, RP11-267M23.7, TRMT112P1, KMT5C, FSCN1, AC008522.1, PCBP4, MAZ, UBA52P5, AGRN, BANF1P4, EVL, KCNJ12, RP11-12A20.8, SEMA6C, AOC4P, ZMIZ1, FAM219A, NCAM1, DCC,
VANGL2, TUBB, MATCAP1, RP13-926M18.1, STMN2, DDR1, PLXNA3, NREP, PBX2, MAB21L1, ACTG1, ANKRD22, TUBB2A, RP11-393N21.1, BAG6, PBX3, MEIS3, SEPTIN3, MTATP6P17, VGF, SDC3, PRRC2A, OSBPL7, AOX2P, RP11-644F5.17,
UTS2, ZNF697, ACHE, AC139085.2, ZSWIM8, RALGDS, GRAMD1A, MAB21L2, ZCCHC12, CNTFR, CSNK1E, BASP1, HNF1A, FAM171A2, ADAMTS7, GMIP, SMARCA4, PRRC2B, CAMSAP3, ISLR2, DCAF7, DLGAP4, DNAJB5, EVI2B, DYDC2,
FADS2, FBXL19, NSG2, CHD3, YWHAZP6, FHOD3, AC136616.1, RBM22P3, ATAT1, TBC1D16, DDAH2, MAGED1, POMC, GPRIN1, WDR6, DUSP8, ADAMTS10, TMEM132A, GPR161, RAC3, ASIC1, EPB41, MARCHF4, ZBTB12, MANEAL,
CHD4, SLC35E2B, AP000641.1, AL022578.1, ZNF618, ZFTA, FZR1, TRIM28, PRRT4, CYP26B1, SCRIB, RBFOX2, CACNA2D2, RP11-587D21.1, RP11-390K5.1, FASN, AC073072.7, PHC2, NKAIN1, RP1-182O16.2, EEF1A1P36, HEMK1, BCL7A, NES, WDR82,
SREBF2, STMN4, RP11-176H8.3, SKOR2, DOT1L, RAPGEF1, GAPDHP41, MAST2, DCAF15, KLHL35, SH2D3C, KRTAP3-1, SNRPGP6, ANO8, SLC39A7, PLPPR2, LL22NC03-22A12.12, MICAL1, RP11-57C13.5, TPM3P8, PHF21B, LRP5, MRPL53P1, COX17P1, SLC32A1,
ZNF532, ESS2, LMBR1L, GOLGA5, AC013410.1, AMBP, PLEKHG7, CELSR2, SHC2, ARG1, SNRPFP1, DUSP4, TLX1, AKT1, ZNF134, ETNK2, THSD7A, AP2B1, BSX, TMSB10, PPP1R18, SOX14, JPT1, ST8SIA2, EFNB3,
KIAA1549, RNF126P1, LLGL1, ZNF473, IGLV2-23, SIX2, EPHB2, ADGRG1, MED12, CD24, NCKAP5L, PAX2, KIDINS220, PLCG1, TUBA1A, U2AF2, IGSF3, LDB1, H1-0, CASK, SF3A2, HSPA1B, CR848007.5, RP11-206F17.2, AC007279.2
